# glycero-3-phosphocholine acyltransferase activity

Organism: Saccharomyces cerevisiae S288C
Source: Gene Ontology annotations
Aspect: molecular function
Evidence codes: EXP inferred from experiment; IDA direct assay; IEA electronic annotation

Catalysis of the reaction:acyl-CoA + glycerophosphocholine = CoA + 1-acyl-sn-glycero-3-phosphocholine.

Genes annotated directly (1):
- GPC1 (glycerophosphocholine acyltransferase): enables, EXP PMID:18430972; IDA (has input acetyl-CoA) PMID:27758859; IDA (has input glycerophosphocholine) PMID:27758859; IEA

Identifier: GO:0106158
Synonyms: glycerophosphocholine O-acyltransferase activity; GPACT activity
Parent terms: is a acyltransferase activity, transferring groups other than amino-acyl groups
